Organism: Mus musculus
Source: Mouse Genome Informatics, Mammalian Phenotype annotations of single-gene genotypes

Genes whose perturbation gives this phenotype (8):
- Lhx3 (LIM homeobox protein 3): Lhx3<tm1.1Sjr>/Lhx3<tm1.1Sjr> PMID:21149718
- Pou1f1 (POU domain, class 1, transcription factor 1): Pou1f1<dw>/Pou1f1<dw> PMID:16556738
- Slc6a3 (solute carrier family 6 (neurotransmitter transporter, dopamine), member 3): Slc6a3<tm1Mca>/Slc6a3<tm1Mca> PMID:9247269
- Npc1 (NPC intracellular cholesterol transporter 1): Npc1<m1N>/Npc1<m1N> PMID:15105438
- Prop1 (paired like homeodomain factor 1): Prop1<tm1Sac>/Prop1<tm1Sac> PMID:15459176
- Cdk4 (cyclin dependent kinase 4): Cdk4<tm1Kiyo>/Cdk4<tm1Kiyo> PMID:16730350
- Pitx2 (paired-like homeodomain transcription factor 2): Pitx2<tm2Sac>/Pitx2<tm2Sac> PMID:11807026
- Egr1 (early growth response 1): Egr1<tm1Pch>/Egr1<tm1Pch> PMID:9440815

Phenotype: adenohypophysis hypoplasia
decrease in the number of normal cells in normal arrangement in the adenohypophysis, typically resulting in decreased size
Identifier: MP:0008365
Synonyms: adenophysis hypoplasia; hypoplastic adenohypophysis; hypoplastic anterior lobe of the pituitary; pituitary anterior lobe hypoplasia
Parent terms: is a small adenohypophysis
